microRNA set: cardiac muscle tissue growth involved in heart morphogenesis (GO:0003245)
Species: Rattus norvegicus
Database: miEAA, GO Annotations mature

microRNAs (1):
- rno-miR-195-5p
